Organism: Homo sapiens
Source: Enrichr library Orphanet Augmented 2021
Set type: genes associated with a disease
Resource: http://www.orphadata.org/

Genes (101):
- SF3B3 (splicing factor 3b subunit 3)
- DPH2 (diphthamide biosynthesis 2)
- MYBBP1A (MYB binding protein 1a)
- SMYD5 (SMYD family member 5)
- NOB1 (NIN1 (RPN12) binding protein 1 homolog)
- GPATCH4 (G-patch domain containing 4 (gene/pseudogene))
- PDCD11 (programmed cell death 11)
- CCDC86 (coiled-coil domain containing 86)
- WDR4 (WDR4 tRNA N7-guanosine methyltransferase non-catalytic subunit)
- RANBP1 (RAN binding protein 1)
- SF3A3 (splicing factor 3a subunit 3)
- ELAC2 (elaC ribonuclease Z 2)
- AATF (apoptosis antagonizing transcription factor)
- NOLC1 (nucleolar and coiled-body phosphoprotein 1)
- SMPD4 (sphingomyelin phosphodiesterase 4)
- RNPS1 (RNA binding protein with serine rich domain 1)
- GART (phosphoribosylglycinamide formyltransferase, phosphoribosylglycinamide synthetase, phosphoribosylaminoimidazole synthetase)
- NUCLEOLIN (nucleolin multifunctional protein)
- PRPF31 (pre-mRNA processing factor 31)
- RRP9 (ribosomal RNA processing 9, U3 small nucleolar RNA binding protein)
- EXOSC10 (exosome component 10)
- PARP1 (poly(ADP-ribose) polymerase 1)
- SSRP1 (structure specific recognition protein 1)
- PA2G4 (proliferation-associated 2G4)
- ILF3 (interleukin enhancer binding factor 3)
- EIF3B (eukaryotic translation initiation factor 3 subunit B)
- NAT10 (N-acetyltransferase 10)
- PFAS (phosphoribosylformylglycinamidine synthase)
- NUP93 (nucleoporin 93)
- RUVBL1 (RuvB like AAA ATPase 1)
- PPRC1 (PPARG related coactivator 1)
- LAS1L (LAS1 like ribosome biogenesis factor)
- BOP1 (BOP1 ribosomal biogenesis factor)
- ATIC (5-aminoimidazole-4-carboxamide ribonucleotide formyltransferase/IMP cyclohydrolase)
- PDCD2L (programmed cell death 2 like)
- DKC1 (dyskerin pseudouridine synthase 1)
- ILF2 (interleukin enhancer binding factor 2)
- MCM3 (minichromosome maintenance complex component 3)
- ABCF2 (ATP binding cassette subfamily F member 2)
- RFC5 (replication factor C subunit 5)
- RECQL4 (RecQ like helicase 4)
- XRCC6 (X-ray repair cross complementing 6)
- NLE1 (notchless homolog 1)
- FBL (fibrillarin rRNA 2'-O-methyltransferase)
- SNRNP200 (small nuclear ribonucleoprotein U5 subunit 200)
- HIRIP3 (HIRA interacting protein 3)
- CSTF2 (cleavage stimulation factor subunit 2)
- SAE1 (SUMO1 activating enzyme subunit 1)
- CEP72 (centrosomal protein 72)
- MCM7 (minichromosome maintenance complex component 7)
- SUV39H1 (SUV39H1 histone lysine methyltransferase)
- RNASEH2A (ribonuclease H2 subunit A)
- CCT7 (chaperonin containing TCP1 subunit 7)
- NONO (non-POU domain containing octamer binding)
- STIP1 (stress induced phosphoprotein 1)
- NSUN2 (NOP2/Sun RNA methyltransferase 2)
- TSR1 (TSR1 ribosome maturation factor)
- NOP2 (NOP2 nucleolar protein)
- C1QBP (complement C1q binding protein)
- UTP14A (UTP14A small subunit processome component)
- HNRNPM (heterogeneous nuclear ribonucleoprotein M)
- NUP188 (nucleoporin 188)
- EFTUD2 (elongation factor Tu GTP binding domain containing 2)
- DHX30 (DExH-box helicase 30)
- PPP5C (protein phosphatase 5 catalytic subunit)
- PPM1G (protein phosphatase, Mg2+/Mn2+ dependent 1G)
- SRRT (serrate, RNA effector molecule)
- DDX56 (DEAD-box helicase 56)
- FEN1 (flap structure-specific endonuclease 1)
- TRAP1 (TNF receptor associated protein 1)
- KIF22 (kinesin family member 22)
- NOP56 (NOP56 ribonucleoprotein)
- RRP1B (ribosomal RNA processing 1B)
- UTP4 (UTP4 small subunit processome component)
- IMPDH2 (inosine monophosphate dehydrogenase 2)
- FANCG (FA complementation group G)
- AAAS (aladin WD repeat nucleoporin)
- SNRPA (small nuclear ribonucleoprotein polypeptide A)
- NUP85 (nucleoporin 85)
- TRAIP (TRAF interacting protein)
- XPO5 (exportin 5)
- CCT3 (chaperonin containing TCP1 subunit 3)
- HSP90AB1 (heat shock protein 90 alpha family class B member 1)
- SAAL1 (serum amyloid A like 1)
- PRMT5 (protein arginine methyltransferase 5)
- FTSJ3 (FtsJ RNA 2'-O-methyltransferase 3)
- FARSB (phenylalanyl-tRNA synthetase subunit beta)
- CTPS1 (CTP synthase 1)
- ERAL1 (Era like 12S mitochondrial rRNA chaperone 1)
- VARS1 (valyl-tRNA synthetase 1)
- TCOF1 (treacle ribosome biogenesis factor 1)
- NOC2L (NOC2 like nucleolar associated transcriptional repressor)
- EWSR1 (EWS RNA binding protein 1)
- PES1 (pescadillo ribosomal biogenesis factor 1)
- TIMELESS (timeless circadian regulator)
- WDR5 (WD repeat domain 5)
- TWNK (twinkle mtDNA helicase)
- SF3B2 (splicing factor 3b subunit 2)
- GEMIN4 (gem nuclear organelle associated protein 4)
- EXOSC2 (exosome component 2)
- SUPT16H (SPT16 homolog, facilitates chromatin remodeling subunit)

Gene list: Spinal muscular atrophy with respiratory distress type 2 ORPHA:404521
